1-phosphatidyl-1D-myo-inositol 4,5-bisphosphate catabolic process
Gallus gallus, Gene Ontology annotations

The chemical reactions and pathways resulting in the breakdown of 1-phosphatidyl-1D-myo-inositol 4,5-bisphosphate.

Identifier: GO:1902634
Synonyms: 1-phosphatidyl-1D-myo-inositol 4,5-bisphosphate breakdown; 1-phosphatidyl-1D-myo-inositol 4,5-bisphosphate catabolism; 1-phosphatidyl-1D-myo-inositol 4,5-bisphosphate degradation
Parent terms: is a glycerophospholipid catabolic process; is a 1-phosphatidyl-1D-myo-inositol 4,5-bisphosphate metabolic process
Aspect: biological process
Evidence codes: IEA electronic annotation

Genes annotated directly (1):
- SYNJ1 (synaptojanin 1): involved in, IEA
